# mitochondrial respirasome assembly

Organism: Rattus norvegicus
Source: Gene Ontology annotations
Aspect: biological process
Evidence codes: IBA biological aspect of ancestor; IEA electronic annotation; ISO sequence orthology

The aggregation, arrangement and bonding together of respiratory enzyme complexes I, III and IV of the mitochondrial inner membrane to form a large supercomplex.

Genes annotated directly (5):
- Cox7a2l (cytochrome c oxidase subunit 7A2 like): involved in, ISO
- Higd2a (HIG1 hypoxia inducible domain family, member 2A): acts upstream of or within, ISO | involved in, IBA
- Mtln (mitoregulin): involved in, ISO
- Rab5if (RAB5 interacting factor): involved in, IEA; ISO
- Stmp1 (short transmembrane mitochondrial protein 1): involved in, ISO

Genes annotated directly: involved in, IBA (4):
Higd1c, Higd2al1, Higd1a, Higd1al1

Shown not to apply (1):
- Cox7a2l : involved in, ISO

Identifier: GO:0097250
Synonyms: mitochondrial respiratory chain supercomplex assembly; mitochondrial respiratory supercomplex assembly
Parent terms: is a mitochondrion organization; is a mitochondrial respiratory chain complex assembly
